Organism: Saccharomyces cerevisiae
Source: YeastEnrichr library GO Biological Process 2018
Set type: genes annotated to a Gene Ontology biological process

Genes (20):
SLM1, RHO4, BUD6, LSB3, TEF2, YSC84, LSB1, RHO2, RHO3, TPM1, TPM2, TEF1, BNR1, ARF3, SAC6, SLM2, BNI1, BIL1, ABP140, RHO1

Set: actin filament bundle assembly (GO:0051017)
